Urachal cancer
Homo sapiens, Enrichr library Rare Diseases AutoRIF Gene Lists

Set type: genes associated with a disease
Resource: https://amp.pharm.mssm.edu/geneshot/

Genes (35):
CD44, MUC2, APC, ALK, LRP1B, AMACR, GNAS, TP53, FGFR1, EGFR, MMP7, NRAS, CEACAM5, IMP3, PIK3CA, BRAF, SRI, GATA3, ERBB2, SACS, OSCAR, MKI67, GAN, KRAS, BGN,
SMAD4, CDX2, TERT, NMS, BID, COL5A1, MUC5AC, KIF26B, GEM, PDGFRA
